Organism: Mus musculus
Source: Enrichr library MGI Mammalian Phenotype Level 4 2024
Set type: genes associated with a phenotype
Resource: http://www.informatics.jax.org/

Genes (135):
Aass, Adamtsl3, Adnp2, Alad, Alkbh1, Amer1, Amn, Arhgap10, Arid5b, Arih1, Ash1l, Auh, Bmp7, Brca2, Cacna1s, Cbfb, Ccn2, Cep55, Crebbp, Csrnp1, Dgke, Dip2c, Dmrt2, Dnaaf4, Dync1li1,
Fbrsl1, Fer, Fgf9, Fgfr2, Flna, Flnb, Foxc1, Foxh1, Fras1, Fuz, Gars1, Glce, Gli3, Gls2, Gpcpd1, Gsdmc, Hagh, Hmbox1, Hoxb2, Hoxb4, Hoxb8, Hoxc8, Hoxc9, Hsd17b4, Hspg2,
Ifit3, Igf2, Jade2, Jarid2, Kdm3b, Kif7, Klhl12, Kmt2a, Lamp3, Lasp1, Ltbp4, Map3k4, Mfsd1, Mgrn1, Mink1, Mks1, Mllt3, Mrap, Mtf2, Myh10, Myh8, Myo6, Myog, Naa25, Nelfa,
Nexmif, Nt5c3, Nxn, Osbp, Osbpl8, Pah, Pax1, Pcdha2, Pcdhb6, Pdgfra, Pds5a, Pgap1, Pgbd5, Phc1, Phc2, Phf20l1, Phka1, Pkdcc, Ppat, Psen1, Ptch1, Ptp4a1, Rad54l2, Rnase6, RNF113A,
Rnf135, Sacs, Schip1, Sema3a, Serpine1, Sgpl1, Slc30a2, Slc35a3, Slc36a1, Smad3, Smchd1, Snd1, Sox5, Sox6, Sox9, Ssbp3, SSPOP, Stac3, Tab1, Tagln2, Tenm4, Tgfb2, Tgfbr3, Tiparp, Trim16,
Tubgcp2, Tulp4, Uncx, Upf3b, Vangl2, Vps33a, Ypel2, Zeb1, Zfand5, ZNF234

Set: Abnormal Sternum Morphology MP:0000157
